Organism: Homo sapiens
Source: Harmonizome dataset ENCODE Histone Modification Site Profiles
Set type: histone modification site profile
Association: gene-histone modification site profile associations by modification of histone near gene in cell line
Measurement: histone DNA-binding by ChIP-seq

Genes (428):
AADAC, ACSM3, ACTL8, ACTN2, ACYP2, ADAR, ADCY7, ADGRG6, AGGF1, AGT, AKAP10, AKAP11, AKAP19, AKR1D1, ALKBH3, ANKRD18B, ANKRD26P1, ANKRD30BP2, ANKS6, ANP32D, ANPEP, ANXA2P3, APOBEC3B, APRG1, ARHGAP39,
ARMC9, ASIC5, ATG16L1, ATMIN, ATP5F1EP2, B3GALT1, BAAT, BCRP2, BPIFA2, BRD7P3, C11orf86, C18orf54, C19orf38, C1orf174, C1orf52, C1orf74, C1RL-AS1, C20orf96, C22orf31, C5orf52, C9orf72, CAAP1, CBR1, CBX6, CCDC166,
CCDC7, CCDC82, CD207, CD24, CD300A, CD7, CDC16, CDC27, CDIP1, CDK10, CDR1, CELSR1, CENPI, CERS6, CFHR4, CHCHD2, CHEK2P2, CHMP3, CIMIP4, COMMD5, COX7C, CRADD, CSF2RA, CSNK2A1, CSTF2,
CTNNA2, CYP17A1, CYP26B1, CYP3A5, CYP4F29P, CZIB, DACT2, DHCR7, DMRT2, DNAH7, DPP6, DUSP22, DYNLRB2, EEF2K, EHD2, EIF2B2, EIF4E2, ELFN1, EPHX2, EPS15L1, ERVV-1, ERVV-2, FAAH, FADD, FAH,
FAM153CP, FAM184A, FAM27C, FAM27E5, FBXO7, FCN1, FEM1C, FGF23, FITM2, FLJ31662, FN3K, GALNT9, GCNT1, GNAS-AS1, GOPC, GPR155, GPR37, GRAP2, GSTA7P, H2AC11, H2AC12, H2BC11, H2BC12, HAO1, HBB,
HDDC2, HEPH, HMGCS1, HPR, HSD17B4, HULC, HYDIN, ID2B, IFNB1, IFT27, IFT88, IFTAP, IGF1, IMPACT, INSL4, IQCF1, IQCF3, IRX2, IRX2-DT, JAKMIP1, JRK, JRKL, KDSR, KIR2DS4, KLKB1,
KLRC1, KRTAP1-1, KRTAP10-11, KRTAP10-5, KRTAP10-8, KRTAP2-2, KRTAP4-6, LAMB4, LEP, LINC00272, LINC00583, LINC00652, LINC01559, LIPA, LITAF, LOC100128531, LOC100130849, LOC100131347, LOC100132352, LOC100190940, LOC100270746, LOC100270804, LOC100506207, LOC100507391, LOC150935,
LOC284578, LOC285484, LOC285593, LOC401320, LOC642236, LOC644669, LRIF1, LRP2BP, LRPPRC, LYPD5, LZTFL1, MACROD2, MBIP, MCC, MDP1, MESTIT1, METTL22, MIR3064, MIR3143, MIR3156-3, MIR3177, MIR3194, MIR3201, MIR323B, MIR3610,
MIR3689A, MIR3689B, MIR3689C, MIR3689D1, MIR3689D2, MIR3689E, MIR3689F, MIR384, MIR3928, MIR4264, MIR4278, MIR4300, MIR4436A, MIR4460, MIR4461, MIR4471, MIR4480, MIR4490, MIR4510, MIR4514, MIR4743, MIR4762, MIR4776-1, MIR4776-2, MIR5047,
MIR548Y, MIR663A, MKRN3, MLC1, MPP3, MRGPRG, MRGPRG-AS1, MRPL16, MRPL3, MRPS33, MSRB2, MTMR9, MTRNR2L1, MXRA5, MYO1H, MYOD1, NAPSB, NBPF10, NCOR1P1, NDUFA6, NDUFS4, NGDN, NKX2-8, NMD3, NR1I3,
NRBP2, NSMCE4A, OCA2, ODAM, OLFM3, ONECUT1, OR10A5, OR10H3, OR10H4, OR10Z1, OR13C4, OR1J4, OR1L4, OR2G6, OR4C12, OR4C13, OR4K14, OR4K17, OR4N3P, OR6Q1, OR7E24, ORM2, OXA1L, P2RX2, P2RY10,
PABPN1, PAXX, PCDH8, PCDHA12, PCDHA13, PCDHA2, PCDHA3, PCDHA4, PCDHA5, PCDHA7, PCDHB17P, PCDHB3, PCDHB5, PCDHB6, PCDHB7, PCDHB9, PCP4L1, PDE4DIP, PEG10, PGBD1, PGBD5, PKDREJ, PLEKHA5, PLK2, PLSCR4,
POLR2M, POM121L2, PPIAL4G, PPM1F, PRAMEF11, PRDM2, PRM2, PRR23C, PRSS38, PSCA, PSMA6, PTMA, PYROXD1, RAB29, RAB37, RAD21, RAD21-AS1, RAD51C, RANBP17, RASA4CP, RBP7, RDH16, RNF130, RNF185, ROCK1P1,
RP9P, RPF1, RTCB, SALL2, SAMM50, SDHAF3, SEC23A, SECISBP2, SFI1, SFSWAP, SGCE, SIRPB1, SIRPD, SLC22A17, SLC25A17, SLC25A51P1, SLC35B3, SLC35G5, SLC45A2, SLC66A1LP, SNORA70C, SNORA70G, SNORD12, SNORD12B, SNRPB2,
SNX16, SPATA31H1, SPMIP10, SPTSSA, SRSF1, ST20-AS1, STK38L, STPG2, SULT1C3, SUMO2, SUN5, TARM1, TBC1D30, TBC1D32, TDO2, TERF1, TEX10, TEX14, TFIP11, THBS2, TIAL1, TIGD1, TLR1, TM9SF4, TMEM184B,
TMEM51, TMEM51-AS1, TMPRSS12, TNK1, TNRC6B, TPRKB, TPST2, TRAK1, TRDMT1, TREML3P, TTC14, TTC33, TTTY22, TUBG2, TUBGCP3, UBASH3A, UNC13C, UQCR10, USF1, UTP23, VAC14, VCAM1, VN1R2, VN1R4, WDR74,
XCR1, YBX3P1, YPEL3, ZFAND2B, ZFP69, ZIC1, ZKSCAN7, ZMAT5, ZMYM6, ZNF134, ZNF137P, ZNF160, ZNF175, ZNF204P, ZNF264, ZNF280B, ZNF280D, ZNF285, ZNF302, ZNF347, ZNF415, ZNF488, ZNF663P, ZNF665, ZNF671,
ZNF701, ZNF702P, ZNF85

Set: H3K9me3_HepG2_hg19_1
